# melioidosis

Organism: Homo sapiens
Source: Harmonizome dataset GeneRIF Biological Term Annotations
Set type: biological term
Association: gene-biological term associations from literature-supported statements describing functions of genes
Measurement: association by literature curation

A primary bacterial infectious disease that results_in infection, has_material_basis_in Burkholderia pseudomallei, which is transmitted_by contact with the contaminated water or soil. The infection has_symptom fever, has_symptom respiratory distress, has_symptom chest pain, and has_symptom stomach pain. (Human Disease Ontology, DOID_5052)

Genes (8):
IL18, TLR5, TREM1, PROCR, TLR4, TLR1, NOD2, PLAUR
